Gene set: formation of a compartment boundary (GO:0060288)
Species: Drosophila melanogaster
Database: FlyEnrichr library GO Biological Process GeneRIF
Set type: genes linked to the term through PubMed papers that mention both

Genes (9):
- bsk (basket)
- dpp (decapentaplegic)
- dve (defective proventriculus)
- Eph (Eph receptor tyrosine kinase)
- kis (kismet)
- N (Notch)
- STUB1 (STIP1 homology and U-box containing protein 1)
- TfAP-2 (Transcription factor AP-2)
- wg (wingless)
